microRNA set: Myocardial ischemia
Species: Rattus norvegicus
Database: miEAA, MNDR precursor

microRNAs (3):
- rno-mir-126a
- rno-mir-133a
- rno-mir-133b
